Organism: Homo sapiens
Source: Enrichr library Rare Diseases GeneRIF ARCHS4 Predictions
Set type: genes associated with a disease
Resource: https://www.ncbi.nlm.nih.gov/gene/about-generif

Genes (200):
SPEF1, TTC29, CFAP45, MAP3K19, WDR38, SPAG8, TEKT1, ODAD1, RSPH1, SPEF2, EFCAB12, CIMIP1, IFT38, ABCA13, STK33, CCDC190, TTC3, CCDC30, WDR19, CFAP57, ATP9B, PLEKHS1, DNAH3, CFAP44, MCF2L2,
CCDC33, KIF19, CFAP263, RSPH4A, RSPH10B2, NEK10, BBOF1, DENND6B, MS4A8, WTIP, TEX9, CFAP54, CFAP69, ZBBX, CAPSL, HYDIN, IFT172, DCDC1, SPATA18, LRRC46, TTC21A, AK7, CC2D2A, SLC4A8, FAM227A,
CFAP157, EFHC1, TMEM67, FAM81B, C1orf87, CYP2F1, TMEM231, DNAH2, RSPH10B, CFAP70, RPAP2, DNAL1, DYDC2, EFHB, CCDC187, VWA3A, CFAP276, C2orf81, LRRC71, DNAH10, ADGB, KIAA1328, CFAP43, CFAP100, BLOC1S6,
RFX3, DNAI7, CFAP74, CFAP126, FRMPD2, CCDC78, LRRC23, APOBEC4, RP11-467J12.4, SPAG16, CYP4B1, FRK, LRRC10B, TEKT2, PPIL6, FHAD1, ODAD2, DNAH9, OSCP1, LRRIQ1, CCDC40, FOXJ1, SNTN, FSIP2, C11orf16,
AGBL2, CFAP52, EPB41L4A, PLEKHG7, ADAMTSL3, SPAG17, KIAA2012, CEP126, TOGARAM2, SPATA6, VWA3B, CIBAR2, CFAP46, SPA17, MIPOL1, CCDC17, TCTN2, MORN5, LRTOMT, DRC3, EFCAB6, FZD3, ASTN2, DNAAF1, CFAP90,
CNGA4, CCDC60, SAXO4, DNALI1, FAM216B, FANK1, DTHD1, RASEF, CDHR3, CCDC146, IFT81, FBXL2, ASB3, GAS2L2, FAM228B, TUSC3, TCTN1, DNAH7, CDHR4, DRC1, RABL2A, ZMYND10, ZKSCAN1, ZNF382, DNAH11,
ECT2L, NEDD4, MYCBPAP, MDH1B, SAXO2, ROPN1L, CFAP65, NPHP1, HOATZ, TMEM212, CHST9, CFAP206, DNAH12, CIMAP3, CFAP221, DNAH6, ODF2L, SANBR, TMEM232, DRC7, IFT22, DNAH5, ARMC3, ODAD3, KIF21A,
UBXN10, DNAI1, TOGARAM1, C6orf118, DZIP1L, ZSCAN18, INTU, CLXN, SRGAP3, LDLRAD1, PGM5P2, TUBA4B, TPPP3, CR392000.1, NWD1, TSPAN19, CFAP91, MARCHF10, DCDC2B, DRC9, PLEKHA5, SPAG6, DNAI2, CETN2, TTLL9

Gene set: Bardet-Biedl syndrome
